Organism: Rattus norvegicus
Source: Gene Ontology annotations
Aspect: biological process
Evidence codes: IBA biological aspect of ancestor; IDA direct assay; IEA electronic annotation; ISO sequence orthology; ISS sequence or structural similarity

Genes annotated directly (9):
- Cyb5r4 (cytochrome b5 reductase 4): involved in, IDA PMID:11913972
- Dcxr (dicarbonyl and L-xylulose reductase): acts upstream of or within, ISO
- G6pd (glucose-6-phosphate dehydrogenase): involved in, ISS; IEA; ISO
- Gck (glucokinase): acts upstream of or within, ISO
- H6pd (hexose-6-phosphate dehydrogenase (glucose 1-dehydrogenase)): involved in, IDA PMID:6813321
- Idh1: involved in, IBA
- Idh2: involved in, IBA
- Noct (nocturnin): involved in, ISS; IEA; ISO
- Pgd (phosphogluconate dehydrogenase): involved in, IDA PMID:6813321

Genes annotated directly: involved in, ISO (4):
- Fmo2 (flavin containing dimethylaniline monoxygenase 2)
- Me1 (malic enzyme 1)
- Pc (pyruvate carboxylase)
- Mdh1 (malate dehydrogenase 1)

Further genes annotated to more specific terms (22):
- Acacb (acetyl-CoA carboxylase beta)
- Aco1 (aconitase 1)
- Aldh1l1 (aldehyde dehydrogenase 1 family, member L1)
- Aldh1l2 (aldehyde dehydrogenase 1 family, member L2)
- Nadk (NAD kinase)
- Nampt (nicotinamide phosphoribosyltransferase)
- Nmnat2 (nicotinamide nucleotide adenylyltransferase 2)
- Nnt (nicotinamide nucleotide transhydrogenase)
- Nudt12 (nudix hydrolase 12)
- Nudt17 (nudix hydrolase 17)
- Pgls (6-phosphogluconolactonase)
- Prps1 (phosphoribosyl pyrophosphate synthetase 1)
- Prps1l1 (phosphoribosyl pyrophosphate synthetase 1-like 1)
- Prps1l3 (phosphoribosyl pyrophosphate synthetase 1-like 3)
- Prps2 (phosphoribosyl pyrophosphate synthetase 2)
- Rbks (ribokinase)
- Rpe (ribulose-5-phosphate-3-epimerase)
- Rpia (ribose 5-phosphate isomerase A)
- Shpk (sedoheptulokinase)
- Taldo1 (transaldolase 1)
- Tkt (transketolase)
- Tktl2 (transketolase-like 2)

GO term: NADP+ metabolic process
The chemical reactions and pathways involving nicotinamide adenine dinucleotide phosphate (NADP+), a coenzyme that interconverts with its reduced form, NADPH, in many redox and biosynthetic reactions.
Identifier: GO:0006739
Synonyms: NADP (oxidized) metabolic process; NADP (oxidized) metabolism; NADP (reduced) metabolic process; NADP (reduced) metabolism; NADP metabolic process; NADP metabolism
Parent terms: is a purine nucleotide metabolic process; is a nicotinamide nucleotide metabolic process
Child terms with annotated genes: NADPH regeneration (21); NADP+ biosynthetic process (5); NADP+ catabolic process (2)
